# ZNF16 (zinc finger protein 16)

Organism: Homo sapiens
Source: ChEA3 tissue library, skin
Content: genes co-expressed with the factor in samples of this tissue

Co-expressed genes (300):
SLC48A1, ZSCAN22, RP11-648O15.1, ZNF385C, H2BC2P, KCNK3, RP11-229P13.2, SCN1A, CYP3A43, NLRP12, ARID5B, TCF23, AC016712.1, IAPP, CFAP97D1, AC110926.4, RPS6P20, CEACAM22P, RP11-566K19.12, LINC03042, GIMAP2, LGSN, PRSS40A, PSPN, AP006285.1,
AP006285.2, MEFV, SIGLEC11, MDS2, BCL2L15, LILRA2, CTD-2325A15.3, C1QBPP1, LYL1, ACOXL, HSCB, ADGRD2, IZUMO2, SVOP, POLN, RP11-586D19.1, FAM227B, AC156455.2, SPIB, HMGB1P39, RP11-487I5.4, RP11-809N15.3, DNAJC22, CTC-543D15.1, PINLYP,
FRRS1L, ZIM3, TBXA2R, SCIMP, PNLIPP1, DOCK8-AS1, USE1, ATP1A4, RP11-153I24.5, RHBG, YWHAQP5, RP11-124D2.7, G6PC1, FAM153CP, ASB18, AC111200.2, CLEC4C, HAMP, MTCO1P25, RP11-583F2.1, SLC36A2, TLCD3B, SLAMF6, MRPS17P1, PDCD6IPP2,
ZNF835, SLC36A3, DAND5, USP9YP3, RP11-346I3.2, TMEM105, ZNF620, RP11-365F18.3, ACTG1P9, SLC26A8, EXOC3L2, ELOCP33, CRYZL1, RP11-169L17.3, SPMIP5, EIF5AP2, LILRB1, MYT1L, ZNF169, PIGP, F2RL3, AQP6, TMEM266, NOS2P3, DACT3,
NMNAT1, RP11-58E21.1, VSIG1, AAMDC, LRRC37A5P, CDH18, CATSPERG, PDE4C, CDH17, STMND1, ABHD1, TERB1, CFAP74, ZNF713, SNTG1, MORN3, RP11-270M14.1, FCAR, CSTL1, CYP1A2, PRXL2C, LRTOMT, TPTE2P2, SULT2A1, MTND4P30,
PRAM1, KCTD19, UNGP1, LLPH, NPFFR1, NYAP2, RP11-466F5.6, SLC30A2, TBX6, EXD1, MSANTD1, RP11-333E13.4, CASP16P, A1BG, IFT22, CTRC, BEND2, ZNF674, ATP6V0D2, DIRAS2, RP11-804M7.1, SLC7A9, TMEM145, FLJ42102, AC063976.7,
SLC13A5, CTC-539A10.7, CTD-2521M24.4, ZNF785, TMEM78, CTC-281F24.3, WDR31, RBM22P2, AC074019.2, BNIP3P28, SPATA21, IZUMO1, FBXW10, ZNF556, GP2, IYD, NCMAP, DMBT1L1, ANKRD62, PLEKHD1, C17orf75, OTUD6A, SRARP, NPHS1, RP11-506B6.7,
PADI4, ARL11, LRRC36, ADRA1A, MRLN, YWHAQP7, ZNF567, USHBP1, RP11-1348G14.1, CCNB3P1, RP11-339B9.1, TTC16, AARD, RP11-551L14.4, AC009967.3, PRLHR, SPACA6, TMPRSS11BNL, CRTAM, POLR3K, TASL, MINAR2, PDILT, C5AR2, DHODH,
ONECUT3, CMB9-22P13.1, ZNF396, FTLP2, PLA2G2C, MTND2P12, CD22, AL354828.1, SEC14L4, AC005281.1, AC019109.1, SLC28A2, FRMPD3, SWSAP1, RP11-74M13.4, RP1-217P22.2, CYP20A1, SLC23A3, C1orf167, DFFB, RP11-77H9.1, MYCBPAP, MOBP, APOC1P1, TAS2R4,
MKRN9P, CTB-167G5.6, RP11-44F14.1, CDC20B, AK9, NIM1K, PTCHD1, VENTXP4, CTD-2547L16.3, HAP1, FHIT, ZNF843, TMEM52B, WASHC3, IL23R, SH2D6, GSTT4, RP11-678D18.1, CYP8B1, LRRD1, RP11-43D4.2, RPL29P25, SEC22A, FTLP3, GRM6,
HRH4, CTCFL, PNLIPRP1, ZG16, ZNF969P, ZNF382, HECW1, MILR1, NR1I3, SMIM31, CABP4, NME6, SLC52A1, LYRM4, CCDC27, KCNG4, UBE2Q2P2, CD300LD, RP11-231P20.6, WNT9B, RP11-390M11.1, SMIM11, TSLIG3C, RSPH10B2, WDR97,
FCRL2, PRND, CTB-134H23.3, KHDC1, HYAL4, PPP5D1P, KRTAP9-6, HINFP, METTL6, PDZD7, TLR10, FLT3LG, ZNF2, RP11-347C12.3, BICC1, SCN3B, CCDC198, AC012454.4, RPS11P6, DYDC1, SPACA9, NICN1, STAR, KLHL35, METTL2A
